Guide to Pharmacology Chemical Ligands of Receptors
Organism: Homo sapiens
Source: Harmonizome
Chemical ligand-receptor interactions curated by experts

[3H]fenobam: GRM5
[Ala1 12 Aib3 Gln10 hArg11 Trp14 Arg19]PTH-(1-34)-NH2: PTH1R
[3H]AMPA: GRIA1, GRIA2, GRIA3, GRIA4
[125I]ACTH-(1–24): MC2R
4-[({5-[(3R 5R)-6-carboxylato-3 5-dihydroxyhexyl]-1-ethyl-4-(4-fluorophenyl)-3-methyl-1H-pyrrol-2-yl}formamido)methyl]benzoate: HMGCR
[des-Phe9 des-Arg10]kallidin: BDKRB1
[Tyr34]GLP-2 (human): GLP2R
L-731120: FDFT1
misoprostol (free acid form): PTGER2, PTGER3, PTGER4
[125I-Tyr]Ac2-26: FPR2
D-lactic ​acid: HCAR1
F2L-[125I]Tyr: FPR3
[3H]diprenorphine: OPRD1, OPRK1, OPRM1
[3H]RY80: GABRA5
[3H]glycine: GRIN1, GRIN2A, GRIN2B, GRIN2C, GRIN2D, SLC38A4
chenodeoxycholyl-Nε-nitrobenzoxadiazol-lysine: SLC10A1
[125I]INSL5 (human): RXFP4
(3R 5S 6E)-7-[4-(4-fluorophenyl)-1-phenyl-2-(propan-2-yl)-1H-pyrrol-3-yl]-3 5-dihydroxyhept-6-enoate: HMGCR
[11C]volinanserin: HTR2A
[Ile31 Gln34]PP (human): NPY4R
[3H]4NMPB: CHRM2
2-[4-(4-bromophenyl)phenyl]-4-methylmorpholin-2-ol: FDFT1
Rec 15/2739: ADRA1A, ADRA1B, ADRA1D
2-O-ethyl-PAF C-16: PTAFR
[Ile5]PTHrP-(1-36) (human): PTH1R
aspirin-triggered resolvin D1: FPR2, TRPV3
CGP 71872: GABBR1
[125I]QRFP (human): QRFPR
[125I]iodovinyl-TBZ: SLC18A2
galanin(1-16) (rat/mouse/pig): GALR1, GALR2, GALR3
